GOMF_ISOMERASE_ACTIVITY
Homo sapiens, MSigDB 2026.2.Hs, GO molecular function

isomerase activity

Exact source: GO:0016853

Members (412):
ACTC1, AIP, AIPL1, ALOX15, ALOXE3, AMACR, APPBP2, AQR, ASCC3, BLM, BPGM, BRIP1, CENPE, CFTR, CHD1L, CHD3, CHD8, CHTF18, CHTF8, CRELD1, CRELD2, CYP2J2, CYP2S1, DCT, DDT,
DDTL, DDX1, DDX10, DDX11, DDX11L8, DDX12P, DDX17, DDX18, DDX19A, DDX19B, DDX20, DDX21, DDX23, DDX24, DDX25, DDX27, DDX28, DDX31, DDX39A, DDX39B, DDX3X, DDX3Y, DDX4, DDX41, DDX42,
DDX43, DDX46, DDX47, DDX49, DDX5, DDX50, DDX51, DDX52, DDX53, DDX54, DDX55, DDX56, DDX59, DDX6, DDX60, DDX60L, DEGS1, DHRS9, DHX15, DHX16, DHX29, DHX30, DHX32, DHX33, DHX34,
DHX35, DHX36, DHX37, DHX38, DHX40, DHX57, DHX58, DHX8, DHX9, DKC1, DNA2, DNAH1, DNAH10, DNAH11, DNAH12, DNAH14, DNAH17, DNAH2, DNAH3, DNAH5, DNAH6, DNAH7, DNAH8, DNAH9, DNAI2,
DNAL4, DNHD1, DQX1, DRC11, DRC11L, DSCC1, DSE, DSEL, DYNC1H1, DYNC1I1, DYNC1I2, DYNC2H1, DYNLRB1, DYNLRB2, EBP, EBPL, ECH1, ECHS1, ECI1, ECI2, EHHADH, EIF4A1, EIF4A2, EIF4A3, ENOX1,
ERCC2, ERCC3, ERCC6L, ERP44, FAHD1, FAHD2A, FAHD2B, FANCM, FBH1, FIGN, FIGNL1, FIGNL2, FKBP10, FKBP11, FKBP14, FKBP15, FKBP1A, FKBP1B, FKBP1C, FKBP2, FKBP3, FKBP4, FKBP5, FKBP7, FKBP8,
FKBP9, FMR1, FUOM, FXR1, G3BP1, GALE, GALM, GFUS, GLCE, GLRX2, GNE, GPI, GPX7, GPX8, GSTA1, GSTA3, GSTZ1, HELB, HELQ, HELZ, HELZ2, HFM1, HPGDS, HSD3B1, HSD3B2,
HYI, IDI1, IDI2, IFIH1, IGHMBP2, ISYNA1, ITGB3, KATNA1, KATNAL1, KATNAL2, KIF11, KIF12, KIF13A, KIF13B, KIF14, KIF15, KIF16B, KIF17, KIF18A, KIF18B, KIF19, KIF1A, KIF1B, KIF1C, KIF20A,
KIF20B, KIF21A, KIF21B, KIF22, KIF23, KIF24, KIF25, KIF26B, KIF27, KIF28P, KIF2A, KIF2B, KIF2C, KIF3A, KIF3B, KIF3C, KIF4A, KIF4B, KIF5A, KIF5B, KIF5C, KIF6, KIF7, KIF9, KIFC1,
KIFC2, KIFC3, LSS, MCEE, MCM2, MCM3, MCM4, MCM5, MCM6, MCM7, MCM8, MCM9, MIF, MMUT, MOV10, MOV10L1, MPI, MRE11, MRI1, MTREX, MYH1, MYH10, MYH11, MYH13, MYH14,
MYH15, MYH2, MYH3, MYH4, MYH6, MYH7, MYH7B, MYH8, MYH9, MYL1, MYL6, MYL6B, MYO10, MYO15A, MYO19, MYO1A, MYO1B, MYO1C, MYO1D, MYO1E, MYO1F, MYO1G, MYO1H, MYO3A, MYO3B,
MYO5A, MYO5B, MYO5C, MYO6, MYO7A, MYO7B, MYO9A, MYO9B, NAV2, NAXE, NKTR, P4HB, PDIA2, PDIA3, PDIA4, PDIA5, PDIA6, PDILT, PGAM1, PGAM2, PGAM4, PGM1, PGM2, PGM2L1, PGM3,
PGM5, PIF1, PIN1, PIN4, PMM1, PMM2, POLQ, PPIA, PPIAL4A, PPIAL4C, PPIAL4D, PPIAL4E, PPIAL4F, PPIAL4G, PPIAL4H, PPIB, PPIC, PPID, PPIE, PPIF, PPIG, PPIH, PPIL1, PPIL3, PPIL4,
PPWD1, PSMC1, PSMC2, PSMC3, PSMC4, PSMC5, PSMC6, PTGDS, PTGES, PTGES2, PTGES3, PTGIS, PTPA, PUS1, PUS10, PUS3, PUS7, PUS7L, PUSL1, QSOX1, RAD50, RAD54L, RAD54L2, RECQL, RECQL4,
RECQL5, RENBP, RFC2, RFC3, RFC4, RFC5, RIGI, RPE, RPE65, RPEL1, RPIA, RPUSD1, RPUSD2, RPUSD3, RPUSD4, RTEL1, RUVBL1, RUVBL2, SDSL, SETX, SKIC2, SMARCA1, SMARCA2, SMARCA4, SMARCAL1,
SMC3, SNRNP200, SPAST, SPO11, SRR, STARD9, SUPV3L1, TBXAS1, TDRD12, TDRD9, THAP4, TMEM86B, TMX1, TMX3, TNNT2, TOP1, TOP1MT, TOP2A, TOP2B, TOP3A, TOP3B, TP53, TPI1, TRUB1, TRUB2,
TWNK, TXNDC5, UPF1, WRN, WRNIP1, XRCC5, XRCC6, YJEFN3, YTHDC2, ZGRF1, ZNFX1, ZRANB3
